Organism: Drosophila melanogaster
Source: FlyEnrichr library Anatomy GeneRIF Predicted zscore
Set type: genes predicted for the term from their co-expression with genes already linked to it

Genes (9):
kug, aop, trio, Akap200, Wnt5, Dscam1, mei-41, trr, Lam

Set: endocrine cell
